Organism: Homo sapiens
Source: Enrichr library Rummagene transcription factors
Set type: gene sets mined from supplementary tables of open-access papers
Resource: https://rummagene.com/

Genes (1081):
AADACL3, AARD, ABCA1, ABCG2, ABHD3, ACHE, ACKR3, ACO1, ACOT11, ACOT9, ACTR3B, ADA, ADAM12, ADAM23, ADAMTS15, ADAMTS4, ADAMTS6, ADAMTS9, ADAMTSL4, ADGRA2, ADGRB2, ADGRE2, ADGRE5, ADGRF5, ADGRG3,
ADGRL2, ADGRV1, ADRA1D, ADRB2, AFAP1L2, AGPAT4, AK7, AKAP9, ALDH1A3, ALDH3A1, AMPD3, ANKRD1, ANKRD22, ANKRD26, ANKRD29, ANKRD35, ANO1, ANTXR2, AP3B2, APBA1, APH1B, AQP3, ARAP2, ARHGAP12, ARHGAP18,
ARHGAP29, ARHGAP45, ARHGAP6, ARHGDIB, ARHGEF25, ARHGEF28, ARHGEF39, ARID3A, ARL4D, ARNT2, ARRDC4, ARSA, ARSJ, ASAH2, ASB2, ATP10B, ATP13A4, ATP7A, ATP8B4, ATRX, AVEN, AWAT2, AXL, B3GALT5, B3GNT3,
B4GALNT2, B4GALT4, BAHCC1, BAIAP3, BATF3, BBC3, BCL11A, BCL3, BCLAF1, BDH1, BDNF, BDP1, BEST1, BEX1, BEX2, BEX4, BICDL1, BLZF1, BMP3, BMP7, BNIP3L, BOC, BOD1L1, BPIFA1, BPIFA2,
BPIFB1, BRCA2, BTC, C1QTNF1, C1R, C1S, C2, C3, C5AR1, CA12, CA9, CAB39L, CABP4, CACHD1, CACNA1D, CADM1, CALB2, CALD1, CAMK2D, CAPN8, CARD14, CASP8AP2, CBX4, CCDC71L, CCDC80,
CCDC9B, CCL20, CCN3, CCN5, CCND1, CCPG1, CD14, CD180, CD24, CDA, CDC25B, CDC25C, CDC42EP5, CDH11, CDH16, CDH23, CDH5, CDHR1, CDK14, CDYL2, CEACAM1, CEACAM21, CEACAM5, CEACAM6, CEACAM7,
CEBPB, CEBPD, CEP112, CEP135, CEP152, CES1, CES1P1, CFAP44, CFB, CFH, CFI, CFLAR, CHD1, CHDH, CHODL, CHPT1, CHST11, CILP2, CITED4, CKB, CLCN5, CLDN4, CLGN, CLK1, CLK4,
CLOCK, CLTRN, CMPK2, CNGB1, CNNM1, CNTNAP1, CNTNAP3, CNTNAP3B, CNTNAP3C, COL12A1, COL17A1, COL27A1, COL4A1, COL5A1, COL6A2, CORO6, CPA4, CPB1, CPM, CPNE4, CPNE7, CPPED1, CPVL, CPXM1, CR2,
CRACR2A, CRAT, CSF2RB, CSF3R, CSRP2, CST6, CTSB, CXCL11, CXCL17, CXCL5, CXCL6, CYB5R2, CYP24A1, CYP2J2, CYP4B1, CYS1, CYSLTR1, DAPK1, DCBLD2, DCN, DDX60, DENND1B, DENND2A, DGKA, DGKH,
DHRS13, DIO1, DIP2C, DIPK1B, DLK2, DLL1, DLX3, DLX4, DMBT1, DMXL2, DNAH11, DNAH17, DNAJB14, DNAJB5, DNM3, DOCK8, DSE, DTX2, DUSP1, DUSP10, DUSP9, DYNLT2, DYRK3, ECHDC1, EDAR,
EDN2, EEA1, EEF2KMT, EFNB1, EFNB2, EFR3B, EGLN3, EGR1, EGR2, EIF5B, ELAPOR1, ELAVL2, EML1, EMP1, EMP3, EN2, ENC1, ENPP4, ENTREP1, EPB41L4A, EPDR1, EPGN, EPS8L1, ERBB4, ERBIN,
EREG, ERFE, ERP27, ESD, ESF1, ETNK2, EVA1C, EVC, EVL, EVX1, EXOC3L2, EXOC3L4, EXOC6, EXPH5, EYA1, FABP6, FADS1, FADS3, FAIM2, FAM110B, FAM131B, FAM131C, FAM167A, FAM171B, FAM174B,
FAM229B, FAM3C, FAM86B1, FAM86B2, FANCM, FAP, FAR2, FBXO2, FBXO32, FBXO36, FCGBP, FCRL2, FCRLB, FGD1, FGF1, FGF13, FGF19, FGF21, FGFR3, FGG, FGL1, FLRT1, FMO1, FMO3, FN1,
FNDC3A, FNIP2, FOS, FOSB, FOSL2, FOXF2, FOXI1, FOXI3, FOXL1, FOXN2, FRK, FRMD3, FSCN1, FSTL1, FSTL3, FUT4, FUT9, GABRP, GAD1, GALNT3, GAS7, GASK1B, GATA3, GATA5, GBP1,
GBP2, GBP3, GCM1, GCNT4, GCSAM, GEM, GFPT2, GGT1, GGT2P, GGT3P, GGTLC1, GGTLC2, GGTLC3, GJA1, GJB2, GLCCI1, GLDC, GLI1, GLIS3, GLRB, GM2A, GMPR, GNA15, GNAI1, GNAO1,
GNPDA2, GOLGA4, GOLGB1, GOLM1, GPAT3, GPATCH4, GPC3, GPNMB, GPR153, GPR155, GPR176, GPRC5A, GPRC5D, GPX2, GRIK2, GRIK3, GRIN1, GRK3, GRM4, GSDME, GSTA1, GSTA2, GSTA3, GSTA5, GTPBP2,
GUCY1A1, GULP1, GXYLT1, GYPC, H1-0, H1-4, H2AC25, HEPHL1, HES7, HHAT, HLX, HMCN2, HNF4G, HNMT, HOPX, HOXA13, HOXA9, HPGD, HRH2, HSD17B2, HSH2D, HSPA1A, HSPH1, HTRA1, HYDIN,
ICAM1, ID1, ID2, IER3, IFI44, IFIT1, IFIT1B, IFIT2, IFNGR1, IFNLR1, IGFBP5, IGFBP6, IGIP, IKBKE, IKZF3, IL17C, IL19, IL1A, IL1B, IL20RB, IL22RA2, IL33, IL33R, IL36G, IMPA2,
ING3, INHBC, INHBE, INO80D, INPP4B, IP6K3, IPMK, IQGAP2, IRAK2, IRAK3, IRF2BPL, IRX6, ISCA2, ITGA2, ITGA5, ITGB3, ITGB8, ITIH6, IVL, JAKMIP3, JAZF1, JCAD, JMJD1C, JUN, JUNB,
KCNJ15, KCNJ2, KCNK2, KCNMB3, KCNQ3, KCTD12, KDR, KIF17, KIF21A, KIF24, KIF26A, KIF5B, KIF6, KIFC3, KLF8, KLHDC7A, KLHDC7B, KLK6, KMO, KNDC1, KREMEN2, KRT13, KRT14, KRT4, KRT5,
KRT9, KSR1, KYNU, L1CAM, LACC1, LAIR1, LAIR2, LAMC2, LANCL3, LAPTM5, LARP6, LARP7, LBH, LBP, LCN2, LDLRAD4, LGALS9, LGALS9B, LGALS9C, LIG4, LIX1L, LMCD1, LMF2, LMO7, LMOD1,
LOX, LOXL2, LPIN1, LPP, LRATD1, LRP1, LRP12, LRRC26, LRRC55, LRRC58, LRRC73, LRRN1, LTBP4, LTF, LY6K, LYPD6B, LYST, MAB21L4, MACC1, MAFB, MAGED1, MAGI1, MAK, MAL2, MALL,
MANEA, MAP2, MAP9, MAPK10, MAPK11, MAPK12, MAPK8IP2, MARCHF1, MARK1, MBNL3, MBOAT1, MCC, MCF2L, MECOM, MEF2C, MEFV, MEIS3, MEIS3P1, MEIS3P2, METTL15, METTL15P1, MGAM2, MGP, MIPOL1, MLPH,
MMP12, MMP13, MMP2, MMP3, MN1, MOB1B, MOB3A, MOB3B, MPP7, MRC2, MRPS18C, MT1X, MT2A, MTSS1, MTURN, MUC16, MUC20, MUC3A, MUC3B, MXI1, MYO5B, MYO6, MYO7A, MYPN, MYSM1,
MYT1, N4BP2, NAALADL2, NALCN, NAP1L3, NAV3, NBEA, NBN, NCALD, NDRG1, NDUFA1, NECTIN3, NEDD9, NEIL3, NEK7, NEMF, NFATC4, NFE2, NFKBIA, NFKBIE, NGFR, NIBAN1, NIPAL1, NIPAL2, NKD1,
NKD2, NKX2-1, NLRP2, NLRP7, NMNAT2, NMU, NOG, NOL8, NOS3, NOX1, NPNT, NPR3, NR1D1, NR2F1, NR2F2, NR3C2, NR4A2, NREP, NRG1, NRIP3, NRM, NRP1, NRSN2, NT5DC3, NT5E,
NTN1, NUAK2, NWD1, NXPE3, OCLN, ODAD4, ODR4, OLFM4, OLIG2, OLR1, OPHN1, OSBPL6, OSBPL8, OSTM1, OTUD1, OTUD6B, OXTR, PADI1, PADI3, PALMD, PANX2, PAPLN, PAPPA, PARD3B, PAX6,
PCBP3, PCDHA10, PCDHB15, PCP4L1, PDE1C, PDE2A, PDGFRL, PDLIM5, PDZD4, PDZK1IP1, PER1, PER2, PERM1, PFKFB4, PFN2, PGF, PGGT1B, PGLYRP3, PGLYRP4, PHACTR2, PHF21A, PHLDA2, PIBF1, PID1, PIGR,
PIK3C2A, PIK3CD, PIK3R1, PIM3, PIP5K1B, PIWIL4, PKDCC, PKHD1, PKIB, PLA2G2F, PLA2G4E, PLAC8, PLAG1, PLAGL1, PLB1, PLCXD3, PLEK2, PLEKHA7, PLIN2, PLS1, PLXDC2, PLXNB2, PLXND1, PNISR, PNN,
PNRC1, PODXL, PPARG, PPARGC1A, PPM1E, PPM1M, PPP1R9A, PPP4R4, PRDM16, PRDM8, PRIM1, PRLR, PRP4K, PRPF18, PRR15, PRR15L, PRR5L, PRSS12, PRSS23, PRSS27, PSENEN, PSG1, PSG3, PSG4, PSG6,
PSG7, PSG8, PSG9, PSMB10, PSTPIP2, PTAFR, PTAR1, PTGS1, PTPN13, PTPN22, PTPRR, PUM3, RAB27B, RAB31, RAB32, RAB36, RAD51B, RAET1E, RAET1G, RAET1L, RANBP2, RANBP6, RASA1, RASA2, RASD2,
RASEF, RASGEF1B, RASGRP1, RASGRP2, RASSF4, RASSF8, RASSF9, RCBTB2, RCOR2, RDH10, RECK, REV3L, RFLNB, RFTN1, RGMA, RGS2, RHBG, RIF1, RIMBP3, RIMBP3B, RIMBP3C, RIPOR2, RNASE1, RNASEH2A, ROBO1,
ROCK1, ROR1, RP1L1, RPS6KA2, RSAD2, RSRP1, RTKN2, RTN4RL2, RTP4, S100A3, S100A7, S100A7A, S100A7P3, S100A8, S100A9, SAA1, SAA2, SAA4, SACK1A, SACS, SAMD4A, SAMD9L, SAT1, SATB1, SCEL,
SDK2, SELE, SEMA3A, SEMA3B, SEMA3E, SEMA5B, SEMA6B, SEPTIN3, SERPINA3, SERPINA5, SERPINB13, SERPINB2, SERPINB3, SERPINB4, SERPINB5, SERPINE1, SERPINE2, SFMBT2, SGK1, SGMS2, SGPP2, SH2D3C, SH3GL3, SH3KBP1, SHANK3,
SHC2, SHLD2, SHROOM2, SIPA1L2, SIRPB1, SIRPG, SIX1, SKIC3, SLAIN1, SLAMF7, SLC12A2, SLC15A2, SLC16A1, SLC16A5, SLC16A7, SLC16A9, SLC17A5, SLC1A1, SLC1A4, SLC20A2, SLC22A4, SLC23A1, SLC24A3, SLC25A21, SLC28A3,
SLC2A12, SLC2A6, SLC2A9, SLC39A8, SLC43A1, SLC43A2, SLC45A3, SLC4A4, SLC4A8, SLC5A1, SLC6A11, SLC6A20, SLC6A8, SLC8A1, SLC9A2, SLITRK6, SLK, SMAD6, SMARCA1, SMC5, SMIM31, SMPD3, SNAI1, SNAP23, SNCG,
SNED1, SNX16, SOCS1, SOCS3, SORBS2, SORCS2, SOWAHB, SOX12, SOX18, SP6, SPA17, SPARC, SPIN4, SPINK8, SPP1, SPRY2, SPTB, SPTSSB, SRFBP1, SRPX, SRRM3, STAB2, STAC2, STAMBPL1, STAT4,
STK39, STOM, STON2, STX11, STX19, STXBP3, SUFU, SULT1B1, SYBU, SYCP2, SYCP3, SYDE2, SYNGR3, SYNPO, SYNPO2, SYT14, SYT16, SYTL2, SYTL4, TACSTD2, TAGLN, TBX3, TDO2, TENM2, TENM4,
TENT5C, TEX52, TFEB, TGFA, TGFB1, TGM1, TH, THBS1, THOC2, THSD1, TIMP3, TLL2, TMEM117, TMEM121, TMEM161B, TMEM200A, TMEM270, TMEM52B, TMEM74B, TMPRSS11D, TMPRSS11E, TMTC2, TNF, TNFAIP2, TNFSF11,
TNFSF9, TNIP1, TNIP3, TNNI2, TNNT2, TOX3, TP63, TP73, TPO, TPR, TPRG1, TPST1, TRAF1, TRAM1, TREM1, TREM2, TRIB1, TRIM2, TRIP11, TRPM7, TSPAN1, TSPAN12, TSPAN2, TSPAN33, TSPAN8,
TTC14, TTC9, TUBA4A, TUSC1, TUT7, TXNIP, TYMP, UACA, UBE2E2, UCHL1, UCN2, UPB1, USO1, USP45, USP53, USPL1, UTP20, VASH2, VEGFA, VGLL1, VNN1, VPS13C, VPS50, VSTM2L, VTCN1,
WASF3, WDR54, WNT10A, WNT11, WNT4, WNT6, XDH, YOD1, ZBTB37, ZBTB38, ZBTB41, ZBTB7C, ZC3H12A, ZC3H13, ZDHHC2, ZDHHC21, ZDHHC4, ZFP14, ZMYND15, ZNF107, ZNF112, ZNF117, ZNF146, ZNF208, ZNF248,
ZNF267, ZNF319, ZNF385A, ZNF385B, ZNF462, ZNF486, ZNF490, ZNF493, ZNF506, ZNF516, ZNF518A, ZNF595, ZNF600, ZNF638, ZNF644, ZNF655, ZNF679, ZNF708, ZNF716, ZNF718, ZNF722, ZNF726, ZNF728, ZNF729, ZNF732,
ZNF735, ZNF780A, ZNF880, ZNF90, ZNF91, ZNF99

Set: PMC9253713-mmc3.xls-sufu KD HCC1954 DEGs-Supplementary Table 2 Differentially Expressed Genes Upon Knockdown Of SUFU Compared To Control In HCC1954 Cells Related To Figure 3 AR
Study: PMC9253713
